Organism: Homo sapiens
Source: miEAA, miRPathDB Reactome mature

microRNAs (15):
- hsa-miR-208b-3p
- hsa-miR-221-3p
- hsa-miR-224-5p
- hsa-miR-499a-5p
- hsa-miR-525-3p
- hsa-miR-524-3p
- hsa-miR-6716-5p
- hsa-miR-146b-5p
- hsa-miR-655-3p
- hsa-miR-4632-3p
- hsa-miR-146a-5p
- hsa-miR-374c-5p
- hsa-miR-30c-5p
- hsa-miR-30a-3p
- hsa-miR-653-5p

microRNA set: Cell death signalling via NRAGE NRIF and NADE
